Organism: Sus scrofa
Source: Gene Ontology annotations
Aspect: cellular component
Evidence codes: IBA biological aspect of ancestor; IEA electronic annotation

Genes annotated directly (4):
- CATSPER3 (cation channel sperm associated 3): part of, IBA; IEA
- CATSPER4 (cation channel sperm associated 4): part of, IEA
- CATSPERH: part of, IEA
- EFCAB9 (EF-hand calcium binding domain 9): part of, IEA

Genes annotated directly: part of, IEA; IBA (7):
CATSPERD, CATSPER1, CATSPERB, CATSPERZ, CATSPER2, CATSPERG, CATSPERE

GO term: CatSper complex
A sperm-specific voltage-gated calcium channel that controls the intracellular calcium ion concentration and, thereby, the swimming behavior of sperm. Consists of a heteromeric tetramer surrounding a calcium ion- selective pore. May also contain additional auxiliary subunits.
Identifier: GO:0036128
Synonyms: CATSPER channel; CatSper channel complex
Parent terms: is a voltage-gated calcium channel complex
